Organism: Danio rerio
Source: ZFIN single-gene phenotypes, by affected structure or process
Aspect: biological process

Genes whose perturbation gives this phenotype (3):
- plxna3 (plexin A3): (sporadic) WT + MO2-plxna3 ZDB-PUB-070513-8; (sporadic) WT + MO1-plxna3 ZDB-PUB-070513-8; (increased occurrence) WT + MO1-plxna3 ZDB-PUB-070513-8; 3 more
- rtn4a (reticulon 4a): (disrupted) WT + MO3-rtn4a ZDB-PUB-081203-27
- rtn4r (reticulon 4 receptor): (disrupted) WT + MO2-rtn4r ZDB-PUB-081203-27; (disrupted) WT + MO1-rtn4r ZDB-PUB-081203-27

Phenotype: branching morphogenesis of a nerve
The process in which the anatomical structures of branches in a nerve are generated and organized. This term refers to an anatomical structure (nerve) not a cell (neuron).
Identifier: GO:0048755
Parent terms: is a morphogenesis of a branching structure; part of nervous system development
